Organism: Rattus norvegicus
Source: Alliance of Genome Resources disease annotations
Evidence codes: IEA electronic annotation

Associated genes (1):
- Trpv4 (transient receptor potential cation channel, subfamily V, member 4): implicated via orthology, IEA based on TRPV4 (Hsa)

Disease: parastremmatic dwarfism
An osteochondrodysplasia characterized by severe dwarfism, kyphoscoliosis, stiffness of large joints and bowing and twisting of lower limbs that has material basis in heterozygous mutation in the TRPV4 gene on chromosome 12q24.11.
Identifier: DOID:0111539
Synonyms: parastremmatic dysplasia
Parent terms: is a autosomal dominant disease; is a scoliosis; is a intellectual disability; is a osteochondrodysplasia; is a kyphosis; is a Dwarfism
